# embryonic digit morphogenesis (GO:0042733)

Organism: Homo sapiens
Source: miEAA, GO Annotations indirect mature

microRNAs (391):
hsa-let-7e-5p, hsa-let-7f-5p, hsa-miR-1-3p, hsa-miR-100-5p, hsa-miR-101-3p, hsa-miR-103a-3p, hsa-miR-106a-3p, hsa-miR-106b-5p, hsa-miR-107, hsa-miR-10b-3p, hsa-miR-1185-5p, hsa-miR-1193, hsa-miR-1197, hsa-miR-1208, hsa-miR-122-3p, hsa-miR-122-5p, hsa-miR-1226-3p, hsa-miR-122b-3p, hsa-miR-124-3p, hsa-miR-1243, hsa-miR-1245a, hsa-miR-1250-3p, hsa-miR-1251-5p, hsa-miR-1252-3p, hsa-miR-1253,
hsa-miR-1256, hsa-miR-125b-5p, hsa-miR-1261, hsa-miR-1264, hsa-miR-1265, hsa-miR-1277-5p, hsa-miR-128-3p, hsa-miR-129-5p, hsa-miR-1292-3p, hsa-miR-1294, hsa-miR-1296-3p, hsa-miR-1301-3p, hsa-miR-1303, hsa-miR-133b, hsa-miR-137-3p, hsa-miR-143-5p, hsa-miR-144-3p, hsa-miR-145-5p, hsa-miR-146b-3p, hsa-miR-1470, hsa-miR-1471, hsa-miR-147a, hsa-miR-148b-3p, hsa-miR-149-3p, hsa-miR-149-5p,
hsa-miR-150-3p, hsa-miR-150-5p, hsa-miR-151a-3p, hsa-miR-15a-3p, hsa-miR-15a-5p, hsa-miR-15b-5p, hsa-miR-16-1-3p, hsa-miR-16-5p, hsa-miR-181a-5p, hsa-miR-1827, hsa-miR-186-3p, hsa-miR-186-5p, hsa-miR-190a-3p, hsa-miR-1910-3p, hsa-miR-1913, hsa-miR-193b-5p, hsa-miR-194-3p, hsa-miR-195-5p, hsa-miR-197-3p, hsa-miR-1976, hsa-miR-198, hsa-miR-200c-3p, hsa-miR-206, hsa-miR-21-3p, hsa-miR-21-5p,
hsa-miR-210-3p, hsa-miR-210-5p, hsa-miR-2110, hsa-miR-2115-3p, hsa-miR-214-3p, hsa-miR-214-5p, hsa-miR-215-3p, hsa-miR-218-5p, hsa-miR-219a-1-3p, hsa-miR-22-3p, hsa-miR-223-5p, hsa-miR-2355-5p, hsa-miR-2392, hsa-miR-24-3p, hsa-miR-2467-3p, hsa-miR-2681-5p, hsa-miR-26b-5p, hsa-miR-297, hsa-miR-300, hsa-miR-302c-5p, hsa-miR-3065-5p, hsa-miR-30a-5p, hsa-miR-31-5p, hsa-miR-3133, hsa-miR-3135b,
hsa-miR-3143, hsa-miR-3144-5p, hsa-miR-3153, hsa-miR-3157-5p, hsa-miR-3173-5p, hsa-miR-3183, hsa-miR-3190-3p, hsa-miR-3191-3p, hsa-miR-3197, hsa-miR-3199, hsa-miR-32-5p, hsa-miR-320a-3p, hsa-miR-324-3p, hsa-miR-325, hsa-miR-329-3p, hsa-miR-331-3p, hsa-miR-335-5p, hsa-miR-338-3p, hsa-miR-338-5p, hsa-miR-33a-3p, hsa-miR-33a-5p, hsa-miR-33b-3p, hsa-miR-33b-5p, hsa-miR-34a-5p, hsa-miR-3605-5p,
hsa-miR-361-5p, hsa-miR-3611, hsa-miR-3612, hsa-miR-3613-3p, hsa-miR-362-3p, hsa-miR-3652, hsa-miR-3657, hsa-miR-365a-5p, hsa-miR-365b-5p, hsa-miR-3678-3p, hsa-miR-3679-3p, hsa-miR-3679-5p, hsa-miR-370-3p, hsa-miR-374b-3p, hsa-miR-374c-3p, hsa-miR-378a-3p, hsa-miR-381-3p, hsa-miR-3941, hsa-miR-3942-5p, hsa-miR-3977, hsa-miR-411-5p, hsa-miR-421, hsa-miR-423-5p, hsa-miR-424-5p, hsa-miR-4257,
hsa-miR-4264, hsa-miR-4268, hsa-miR-4269, hsa-miR-4270, hsa-miR-4271, hsa-miR-4272, hsa-miR-4279, hsa-miR-4282, hsa-miR-4289, hsa-miR-4290, hsa-miR-4292, hsa-miR-4302, hsa-miR-4310, hsa-miR-4311, hsa-miR-4313, hsa-miR-4316, hsa-miR-4328, hsa-miR-4422, hsa-miR-4430, hsa-miR-4438, hsa-miR-4441, hsa-miR-4446-5p, hsa-miR-4463, hsa-miR-4481, hsa-miR-4482-3p,
hsa-miR-4499, hsa-miR-449a, hsa-miR-449b-5p, hsa-miR-4505, hsa-miR-4510, hsa-miR-4514, hsa-miR-4517, hsa-miR-4519, hsa-miR-451a, hsa-miR-4524a-5p, hsa-miR-4524b-5p, hsa-miR-4530, hsa-miR-4536-5p, hsa-miR-455-3p, hsa-miR-4635, hsa-miR-4641, hsa-miR-4643, hsa-miR-4649-3p, hsa-miR-4652-5p, hsa-miR-4659a-5p, hsa-miR-4659b-5p, hsa-miR-466, hsa-miR-4667-5p, hsa-miR-4668-5p, hsa-miR-4669,
hsa-miR-4672, hsa-miR-4684-5p, hsa-miR-4687-3p, hsa-miR-4692, hsa-miR-4700-5p, hsa-miR-4703-5p, hsa-miR-4711-5p, hsa-miR-4716-5p, hsa-miR-4723-3p, hsa-miR-4723-5p, hsa-miR-4725-3p, hsa-miR-4728-5p, hsa-miR-4742-5p, hsa-miR-4745-5p, hsa-miR-4749-3p, hsa-miR-4752, hsa-miR-4765, hsa-miR-4773, hsa-miR-4775, hsa-miR-4776-3p, hsa-miR-4781-3p, hsa-miR-4787-5p, hsa-miR-4789-3p, hsa-miR-4789-5p, hsa-miR-4797-3p,
hsa-miR-483-5p, hsa-miR-484, hsa-miR-488-3p, hsa-miR-491-5p, hsa-miR-497-5p, hsa-miR-5003-5p, hsa-miR-5007-3p, hsa-miR-500b-3p, hsa-miR-501-5p, hsa-miR-5011-5p, hsa-miR-503-3p, hsa-miR-503-5p, hsa-miR-504-3p, hsa-miR-505-3p, hsa-miR-506-3p, hsa-miR-5093, hsa-miR-5094, hsa-miR-513a-5p, hsa-miR-517-5p, hsa-miR-5186, hsa-miR-5193, hsa-miR-520g-3p, hsa-miR-520h, hsa-miR-539-5p, hsa-miR-543,
hsa-miR-548aa, hsa-miR-548ac, hsa-miR-548ae-3p, hsa-miR-548ah-3p, hsa-miR-548aj-3p, hsa-miR-548am-3p, hsa-miR-548ap-3p, hsa-miR-548aq-3p, hsa-miR-548az-5p, hsa-miR-548b-3p, hsa-miR-548bb-3p, hsa-miR-548c-3p, hsa-miR-548d-3p, hsa-miR-548h-3p, hsa-miR-548j-3p, hsa-miR-548n, hsa-miR-548t-3p, hsa-miR-548t-5p, hsa-miR-548x-3p, hsa-miR-548z, hsa-miR-551b-5p, hsa-miR-5580-3p, hsa-miR-5584-5p, hsa-miR-5586-3p, hsa-miR-5590-5p,
hsa-miR-562, hsa-miR-567, hsa-miR-5680, hsa-miR-5681b, hsa-miR-5693, hsa-miR-5697, hsa-miR-5698, hsa-miR-571, hsa-miR-572, hsa-miR-5787, hsa-miR-580-3p, hsa-miR-590-3p, hsa-miR-595, hsa-miR-601, hsa-miR-603, hsa-miR-607, hsa-miR-6077, hsa-miR-6127, hsa-miR-6129, hsa-miR-6130, hsa-miR-6132, hsa-miR-6133, hsa-miR-615-3p, hsa-miR-622, hsa-miR-628-3p,
hsa-miR-646, hsa-miR-6499-3p, hsa-miR-650, hsa-miR-6504-3p, hsa-miR-6507-3p, hsa-miR-6510-5p, hsa-miR-6511a-5p, hsa-miR-6512-3p, hsa-miR-6512-5p, hsa-miR-6514-3p, hsa-miR-6516-3p, hsa-miR-660-3p, hsa-miR-664a-3p, hsa-miR-671-5p, hsa-miR-6715b-5p, hsa-miR-6720-5p, hsa-miR-6722-5p, hsa-miR-6729-3p, hsa-miR-6733-5p, hsa-miR-6739-5p, hsa-miR-6743-3p, hsa-miR-6747-3p, hsa-miR-6752-3p, hsa-miR-6754-5p, hsa-miR-6755-3p,
hsa-miR-676-5p, hsa-miR-6765-5p, hsa-miR-6769b-3p, hsa-miR-6773-3p, hsa-miR-6780b-5p, hsa-miR-6785-5p, hsa-miR-6791-5p, hsa-miR-6793-3p, hsa-miR-6799-3p, hsa-miR-6801-3p, hsa-miR-6807-5p, hsa-miR-6810-3p, hsa-miR-6810-5p, hsa-miR-6811-3p, hsa-miR-6814-5p, hsa-miR-6818-5p, hsa-miR-6825-5p, hsa-miR-6826-3p, hsa-miR-6832-5p, hsa-miR-6833-5p, hsa-miR-6835-3p, hsa-miR-6836-5p, hsa-miR-6838-5p, hsa-miR-6842-3p, hsa-miR-6849-3p,
hsa-miR-6852-5p, hsa-miR-6867-5p, hsa-miR-6870-5p, hsa-miR-6873-5p, hsa-miR-6879-3p, hsa-miR-6882-3p, hsa-miR-6883-5p, hsa-miR-6887-3p, hsa-miR-6893-3p, hsa-miR-7-1-3p, hsa-miR-7-2-3p, hsa-miR-7-5p, hsa-miR-7108-3p, hsa-miR-7111-5p, hsa-miR-7112-3p, hsa-miR-7114-5p, hsa-miR-7151-3p, hsa-miR-7153-3p, hsa-miR-7157-5p, hsa-miR-7159-3p, hsa-miR-7159-5p, hsa-miR-744-5p, hsa-miR-769-5p, hsa-miR-7974, hsa-miR-7976,
hsa-miR-802, hsa-miR-8052, hsa-miR-8062, hsa-miR-8078, hsa-miR-8079, hsa-miR-8089, hsa-miR-8485, hsa-miR-874-3p, hsa-miR-889-5p, hsa-miR-891b, hsa-miR-92a-3p, hsa-miR-93-5p, hsa-miR-935, hsa-miR-942-5p, hsa-miR-95-5p, hsa-miR-98-3p
